Organism: Mus musculus
Source: MSigDB 2026.2.Mm, GO biological process

Members (487):
A4gnt, Acvr2a, Acvrl1, Adam17, Adk, Adora2b, Agap2, Ager, Aggf1, Agtr1a, Agtr1b, Ahr, Aimp1, Akt1, Akt3, Aldh1a2, Alms1, Alox5, Ang, Ang2, Ang4, Ang5, Ang6, Apc, Apela,
Apln, Aplnr, Apoa1, Apoe, Apoh, Aqp11, Ar, Areg, Arg1, Atf2, Atoh8, Atp5f1a, Atp5if1, Atp7a, Azin1, B2m, B4galt1, Bad, Bax, BC004004, BC028528, Bcl11b, Bcl2l2, Bglap, Bglap2,
Birc5, Bmp4, Bmp5, Bmp6, Bmper, Bmpr1a, Bmpr2, Bnc1, Brca2, Btk, Btrc, C5ar1, Calca, Capsl, Cartpt, Cask, Cav1, Cav2, Ccl11, Ccl2, Ccl24, Ccl26, Ccl5, Ccn3, Ccnd1,
Ccnd2, Ccr3, Cd109, Cd34, Cdc25a, Cdc42, Cdc73, Cdh1, Cdh13, Cdh3, Cdk4, Cdk6, Cdkn1a, Cdkn1b, Cdkn1c, Cdkn2a, Cdkn2b, Ceacam1, Ceacam2, Cebpb, Celf1, Cfap100, Cflar, Chuk, Cldn1,
Cldn18, Clec12b, Cnmd, Col4a3, Col8a1, Col8a2, Cpb2, Ctnnb1, Ctsl, Cxadr, Cxcl12, Cxcr3, Cyba, Cyp7b1, Dab2, Dab2ip, Deaf1, Dicer1, Dlg1, Dlk1, Dll4, Dlx5, Dlx6, Dsc1, Dusp10,
Dysf, Eaf2, Ecm1, Ednra, Ednrb, Efnb2, Egf, Egfl7, Egfr, Egr3, Emc10, Eng, Epgn, Epha2, Eppk1, Erbb2, Erbb3, Erbb4, Ereg, Ern1, Errfi1, Esr1, Esr2, Esrp1, Esrp2,
Etv4, Extl3, Eya1, F3, Fabp7, Fam222a, Fam3c, Fam3d, Fap, Fbxo30, Fermt1, Fgf1, Fgf10, Fgf18, Fgf2, Fgf7, Fgf9, Fgfbp1, Fgfr1, Fgfr2, Fgfr3, Fgl1, Flt1, Flt4, Fmc1,
Foxe3, Foxp1, Foxp2, Frs2, Fshb, Fshr, Fst, Fzd7, Gabrb3, Gas1, Gata2, Gata3, Gata6, Gdf2, Gdf5, Ghrl, Ghsr, Gja1, Gkn3, Gli1, Glul, Gpbar1, Gpc3, Gpr15lg, Gpx1,
Grn, Has2, Hdac6, Hes1, Hes5, Hey1, Hgf, Hmga2, Hmgb1, Hmgb2, Hmgn1, Hmox1, Hnf1b, Hoxa5, Hpn, Hras, Hrh3, Hspg2, Htr2b, Htra1, Id1, Id2, Ifng, Ift122, Ift172,
Ift52, Ift57, Ift74, Ift80, Ift88, Igf1, Igf2, Igfbp3, Igfbp4, Igfbp5, Ihh, Il10, Il12a, Il12b, Il17a, Il18, Il6, Intu, Iqgap3, Irf6, Isl1, Itga4, Itgb1bp1, Itgb3, Itgb3bp,
Itpr1, Jaml, Jcad, Jun, Jund, Kdf1, Kdm5b, Kdr, Kif3a, Kit, Klf9, Klk8, Krit1, Krt2, Krt4, Lep, Lgr4, Lgr5, Lims1, Lims2, Lipa, Loxl2, Lrg1, Lrp6, Maged1,
Map2k1, Map2k2, Map2k5, Mapk1, Marveld3, Mcc, Mdk, Med1, Mef2c, Men1, Mir205, Mki67, Mmp12, Mmp14, Mmrn2, Mst1, Mtor, Mtss1, Muc16, Myc, Mydgf, Ncstn, Nf1, Nfib, Nfkbiz,
Ngfr, Nkx2-9, Nkx3-1, Nkx6-1, Nlrc3, Nme1, Nod2, Nodal, Nog, Notch1, Notch2, Npm1, Nppb, Nr1d1, Nr2f2, Nr4a1, Nr4a3, Nrarp, Nras, Nrbp1, Nupr1, Nus1, Odam, Or51e2, Osr1,
Osr2, Ovol2, Ovol3, Pax2, Pax6, Pdcd10, Pdcd6, Pdcl3, Pdgfb, Pdpk1, Pex2, Pgf, Pgr, Phb2, Pik3cb, Pik3cd, Pkhd1, Plau, Plcg1, Plxnb3, Pold4, Ppard, Pparg, Ppp1r16b, Prdm1,
Prkca, Prkd1, Prkd2, Prkdc, Prkx, Prl, Prok1, Prok2, Prox1, Psen1, Ptch1, Pten, Ptn, Ptprk, Ptprm, Ptprn, Pura, Pygo2, Rap1gap, Rb1, Reg1, Reg3a, Reg3g, Retnla, Retnlb,
Retnlg, Rgcc, Rgn, Rictor, Rida, Robo1, Rps6ka1, Rptor, Rreb1, Rtn4, Runx3, Saal1, Sav1, Scarb1, Scg2, Scn5a, Sdr16c5, Sema5a, Serpinb1a, Serpinb1b, Serpinb1c, Serpinb5, Serpinf1, Sfn, Sfrp1,
Sfrp2, Sgpp2, Shh, Sidt2, Sirt1, Sirt6, Six1, Six4, Slc39a9, Slurp1, Slurp2, Smad3, Smo, Snai2, Sox11, Sox9, Sp1, Sparc, Srsf6, Stat1, Stat3, Stat5a, Stat6, Stk11, Stxbp4,
Sulf1, Sulf2, Suz12, Synj2bp, Tacr1, Tacstd2, Tbx1, Tbx18, Tbx2, Tcf19, Tcf7l2, Tek, Tfap2c, Tgfa, Tgfb1, Tgfb2, Tgfbr1, Tgfbr3, Tgm1, Thap1, Thbs1, Thbs4, Tie1, Tincr, Tinf2,
Tmigd1, Tnf, Tnfaip3, Tnfsf11, Tnmd, Trp63, Tsc2, Twist1, Twist2, Uhrf1, Vash1, Vash2, Vdr, Vegfa, Vegfb, Vegfc, Vhl, Vip, Vstm4, Wdr13, Wdr48, Wdr77, Wfdc1, Wnt10b, Wnt16,
Wnt2, Wnt3a, Wnt5a, Wnt7a, Xbp1, Yap1, Zeb2, Zfas1, Zfp36, Zfp36l1, Zfp580, Zfp703

Gene list: GOBP_EPITHELIAL_CELL_PROLIFERATION
epithelial cell proliferation
Exact source: GO:0050673
